GO term: UDP-glucose 4-epimerase activity
Species: Caenorhabditis elegans
Database: Gene Ontology annotations
Description: Catalysis of the reaction: UDP-glucose = UDP-galactose.
Identifier: GO:0003978
Parent terms: is a racemase and epimerase activity, acting on carbohydrates and derivatives
Aspect: molecular function
Evidence codes: IBA biological aspect of ancestor; IEA electronic annotation; IMP mutant phenotype

Genes annotated directly (1):
- gale-1 (UDP-glucose 4-epimerase): enables, IMP PMID:25298520; IEA; IBA
